Organism: Homo sapiens
Source: miEAA, miRWalk GO mature

microRNAs (21):
- hsa-miR-328-3p
- hsa-miR-192-5p
- hsa-miR-186-5p
- hsa-miR-103a-2-5p
- hsa-miR-1260b
- hsa-let-7b-5p
- hsa-miR-423-3p
- hsa-miR-1-3p
- hsa-miR-215-5p
- hsa-miR-375-3p
- hsa-miR-296-3p
- hsa-miR-155-5p
- hsa-miR-149-5p
- hsa-miR-98-5p
- hsa-miR-16-5p
- hsa-miR-103a-3p
- hsa-miR-1229-3p
- hsa-miR-590-3p
- hsa-miR-26b-5p
- hsa-miR-30c-5p
- hsa-miR-124-3p

microRNA set: GO0008080 n acetyltransferase activity
